Organism: Rattus norvegicus
Source: miEAA, GO Annotations indirect mature

microRNAs (1):
- rno-miR-101a-3p

microRNA set: protein kinase A catalytic subunit binding (GO:0034236)
